Organism: Mus musculus
Source: Gene Ontology annotations
Aspect: biological process
Evidence codes: IDA direct assay

Genes annotated directly (1):
- Hhatl (hedgehog acyltransferase-like): involved in, IDA PMID:18081866

GO term: negative regulation of N-terminal protein palmitoylation
Any process that decreases the rate frequency or extent of the covalent attachment of a palmitoyl group to the N-terminal amino acid residue of a protein.
Identifier: GO:0060262
Parent terms: is a regulation of N-terminal protein palmitoylation; is a negative regulation of protein lipidation
Regulates: negatively regulates N-terminal protein palmitoylation
